Disease: Pseudoachondroplasia
Species: Homo sapiens
Database: Orphanet rare diseases and associated genes
Description: Pseudoachondroplasia is characterized by severe growth deficiency and deformations such as bow legs and hyperlordosis.
Identifier: ORPHA:750
Parent terms: is a Multiple epiphyseal dysplasia and pseudoachondroplasia

Associated genes (1):
- COMP (cartilage oligomeric matrix protein): disease-causing germline mutation(s), PMID:20301660
